Organism: Homo sapiens
Source: MSigDB 2026.2.Hs, GO biological process

Members (333):
BAZ1A, PPHLN1, MOV10L1, JARID2, HDAC9, HMGB1, PHF2, DIRAS3, DPY30, MSL2, KDM1B, PTENP1-AS, MIR182, SDR16C5, H2AC8, TPR, AICDA, ATAD2, EZH1, TDG, CSNK2A2, RLIM, H1-9P, TASOR2, CDK2,
RBM14, DDB1, TRIM27, L3MBTL1, TET2, ZNF512, PRMT7, PCGF6, PADI2, MBD1, HDAC1, METTL23, H2AB2, ZDBF2, ALKBH1, CENPV, APOBEC2, RIF1, PHF1, TDRD12, SPOCD1, MBD2, LRIF1, EP400P1, H3C11,
SAMD7, HDAC3, TRIM37, G2E3, SPIN1, PCGF3, KMT2D, USP7, RSF1, TP53, PCID2, BCORL1, MBD3L4, CREBZF, TRIM28, BCOR, H3C7, HAT1, ERI3, SAMD1, H2AC15, HDAC7, H2AC13, ARB2A, CBX1,
KAT7, APP, LBR, H2AZ1, DYRK1A, H3C1, SUZ12, BMI1, DAXX, H2AZ2, CBX3, TRMT112, DNMT1, BEND3, SMARCA4, MAX, CDYL, RING1, L3MBTL2, CBX8, ATF7IP, EP300, MACROH2A2, YAF2, MIR29C,
MGA, H3C6, GLYR1, EHMT2, SPTY2D1, KDM1A, CBX5, SIRT7, PRMT3, DCAF8, GABRB3, H2AC1, HDAC2, MPHOSPH8, PARTICL, KDM2B, ZNF445, H2AC6, PIWIL2, H2AJ, MBD3L3, CBX2, SIRT6, TNP1, MBD3L2,
SUV39H1, EZHIP, EGR1, PADI4, UHRF1, C19orf84, HIPK2, L3MBTL3, H3C12, BAHD1, H3C2, MBD3L2B, ARID5B, BAZ2A, ATAD2B, PHC2, MIR29A, AEBP2, PADI6, RBM15B, RNF2, SPHK2, EPOP, LMNB1, HEMK2,
PPM1D, TRIP12, MECP2, MBD3L5, TFAP2C, HELLS, HDAC4, H2AB1, WT1, H1-0, APEX1, DPPA3, METTL4, PCGF5, PIWIL4, TLE6, H2AP, CBX4, CDKN2B-AS1, CUL4A, PHF19, DNMT3A, H1-8, H2AC21, CGGBP1,
HDAC11, IFI16, MYOCD, SGF29, METTL3, UHRF2, FAM47E, DCAF13, H3C3, LMNB2, CTCF, RBBP7, SIN3A, STPG4, SMARCA1, RBM15, CBX6, TET1, GPX1, UBR5, PCGF1, CSNK2B, DOT1L, H2AC12, RRP8,
H2AC4, KAT2B, H2AL3, ARID1B, H2AC19, WBP2, APOBEC3C, BAZ2B, ZNFX1, SUV39H2, ATRX, PHF8, MTF2, PHB1, RB1, CTCFL, H2AC17, NOC2L, APOBEC3F, TNRC18, EZH2, E2F6, MBD3L1, TDRD5, ARB2BP,
AUTS2, ASH2L, EED, MBD3, EPC1, SPI1, HDAC8, SMYD5, SMARCD1, OGG1, H2AC25, MORC2, H2AC16, KMT5A, TASOR, EHMT1, APOBEC1, MYC, VPS72, H2AC20, APOBEC3A, SCMH1, SMCHD1, MIR29B1, H2AX,
NRDE2, RBX1, ELANE, BRCA1, BRD7, FKBP6, ATF2, RNF168, LMNA, WDR5, TET3, RBBP5, SPEN, SMARCAD1, RNF8, YTHDC1, ZFP57, PCGF2, PHC1, TDRD1, H2AC18, HDAC5, SETDB1, ING2, PHC3,
KMT2A, ZCWPW1, SIRT1, NAP1L2, LCOR, IGF2, H3C10, ARID1A, SKP1, HDAC6, CBX7, MAEL, H3C4, ZNF512B, KAT8, SMARCB1, RBBP4, SIRT2, KMT2E, PIWIL1, TEX15, UBR2, RYBP, HNRNPU, TDRD9,
ZNF335, GLMN, ZNHIT1, H2AC11, KDM5A, PRMT5, ERI2, H2AB3, TFDP1, DCAF16, H3C8, H2AC7, USP21, LHX2, CSNK2A1, ERI1, CHEK1, MTA1, DNMT3L, MEN1, TDRD3, MACROH2A1, DDX4, H1-2, ZNF304,
HMGA2, SMARCA5, BAP1, ALKBH4, RESF1, SMARCA2, CUL4B, HNRNPK

Set: GOBP_EPIGENETIC_REGULATION_OF_GENE_EXPRESSION
epigenetic regulation of gene expression
Exact source: GO:0040029
